RASSF2 (Homo sapiens): relations recorded in MSigDB transcription factor motif sets

RASSF2 has its expression controlled by CBFA2T2; CBFA2T3; FOXO4; FOXQ1; LEF1; MAZ; MYOD1; PAX4; PTF1A; REL; RELA; REPIN1; RUNX1; SOX5; SOX9; SP1; SRF; TCF3; TEAD1; ZIC2.